Phenotype: sensitive to potassium chloride (part 2 of 3)
Species: Schizosaccharomyces pombe
Database: PomBase single-locus phenotype annotations
Description: A phenotype observed in the vegetative growth phase of the life cycle in which cells show increased sensitivity to potassium chloride. Cells stop growing (and may die) at a concentration of potassium chloride that allows wild type cells to grow.
Identifier: FYPO:0001214
Synonyms: hypersensitive to potassium chloride; sensitive to KCl; sensitive to potassium chloride during vegetative growth
Parent terms: is a increased sensitivity to chemical during vegetative growth

Genes whose perturbation gives this phenotype, continued:
- kgd1: kgd1delta (deletion, cell growth assay) PMID:37787768
- kgd2: kgd2delta (deletion, cell growth assay) PMID:37787768
- kin1: kin1delta (deletion, cell growth assay) PMID:15821139
- knh2: knh2delta (deletion, cell growth assay) PMID:37787768
- knh4: knh4delta (deletion, cell growth assay) PMID:37787768
- kri1: kri1delta (deletion, cell growth assay) PMID:37787768
- kti12: kti12delta (deletion, cell growth assay) PMID:37787768
- laf1: laf1delta (deletion, cell growth assay) PMID:37787768
- ldb1: ldb1delta (deletion, cell growth assay) PMID:37787768
- leo1: leo1delta (deletion, cell growth assay) PMID:37787768
- leu1: leu1delta (deletion, cell growth assay) PMID:37787768
- leu2: leu2delta (deletion, cell growth assay) PMID:37787768
- leu3: leu3delta (deletion, cell growth assay) PMID:37787768
- leu5: leu5delta (deletion, cell growth assay) PMID:37787768
- lip2: lip2delta (deletion, cell growth assay) PMID:37787768
- liz1: liz1delta (deletion, cell growth assay) PMID:37787768
- lkh1 (dual-specificity): lkh1delta (deletion, cell growth assay) PMID:15821139
- loz1 (zf-C2H2 type transcription factor): loz1delta (deletion, cell growth assay) PMID:37787768
- lsb4: lsb4delta (deletion, cell growth assay) PMID:37787768
- lsm1: lsm1delta (deletion, cell growth assay) PMID:37787768
- ltv1: ltv1delta (deletion, cell growth assay) PMID:37787768
- lys1: lys1delta (deletion, cell growth assay) PMID:37787768
- lys12 (homoisocitrate dehydrogenase Lys12): lys12delta (deletion, cell growth assay) PMID:37787768
- lys2: lys2delta (deletion, cell growth assay) PMID:37787768
- lys3 (saccharopine dehydrogenase Lys3): lys3delta (deletion, cell growth assay) PMID:37787768
- lys4: lys4delta (deletion, cell growth assay) PMID:37787768
- maa1: maa1delta (deletion, cell growth assay) PMID:37787768
- mak1 (phosphorelay sensor kinase Mak1): mak1delta (deletion, cell growth assay) PMID:37787768
- mam4: mam4delta (deletion, cell growth assay) PMID:37787768
- mce1: mce1delta (deletion, cell growth assay) PMID:37787768
- mcl1: mcl1delta (deletion, cell growth assay) PMID:37787768
- mcs4: mcs4delta (deletion, cell growth assay) PMID:37787768
- mde3: mde3delta (deletion, cell growth assay) PMID:15821139
- mde4: mde4delta (deletion, cell growth assay) PMID:37787768
- mde7: mde7delta (deletion, cell growth assay) PMID:37787768
- med18: sep11-556 (unknown, Not assayed or wild type, cell growth assay) PMID:10392445; med18delta (deletion, cell growth assay) PMID:37787768
- med31: sep10-412 (unknown, Not assayed or wild type, cell growth assay) PMID:10392445
- med6: med6delta (deletion, cell growth assay) PMID:37787768
- med8: sep15-598 (unknown, Not assayed or wild type, cell growth assay) PMID:10392445
- mef2: gfm2delta (deletion, cell growth assay) PMID:34984977
- met1: met1delta (deletion, cell growth assay) PMID:37787768
- met10: met10delta (deletion, cell growth assay) PMID:37787768
- met16: met16delta (deletion, cell growth assay) PMID:37787768
- met3: met3delta (deletion, cell growth assay) PMID:37787768
- met6: met6delta (deletion, cell growth assay) PMID:37787768
- met8: met8delta (deletion, cell growth assay) PMID:37787768
- meu22: meu22delta (deletion, cell growth assay) PMID:37787768
- meu29 (protein meu29): meu29delta (deletion, cell growth assay) PMID:37787768
- mga2: mga2delta (deletion, cell growth assay) PMID:37787768
- mgr2: mgr2delta (deletion, cell growth assay) PMID:37787768
- mhf2: mhf2delta (deletion, cell growth assay) PMID:37787768
- mib1: mib1delta (deletion, cell viability assay) PMID:34984977
- mid1: mid1delta (deletion, cell growth assay) PMID:37787768
- mid2: mid2delta (deletion, cell growth assay) PMID:37787768
- mkh1: mkh1delta (deletion, cell growth assay) PMID:15821139; mkh1delta (deletion, cell growth assay) PMID:37787768; mkh1delta (deletion, cell growth assay) PMID:19037094
- mmb1: mmb1delta (deletion, cell growth assay) PMID:37787768
- mmc1: mmc1delta (deletion, cell growth assay) PMID:37787768
- mmd1: mmd1delta (deletion, cell growth assay) PMID:37787768
- mme1: mme1delta (deletion, cell growth assay) PMID:37787768
- mmp1 (endopeptidase catalytic subunit): mmp1delta (deletion, cell growth assay) PMID:37787768
- mmp2: mmp2delta (deletion, cell growth assay) PMID:37787768
- mms1: mms1delta (deletion, cell growth assay) PMID:37787768
- mnr2: mnr2delta (deletion, cell growth assay) PMID:37787768
- mpc2: mpc2delta (deletion, cell growth assay) PMID:37787768
- mph1: mph1delta (deletion, cell growth assay) PMID:15821139; mph1delta (deletion, cell growth assay) PMID:37787768
- mpr1: mpr1delta (deletion, cell growth assay) PMID:37787768
- mrc1: mrc1delta (deletion, cell viability assay) PMID:34984977
- mre11: mre11delta (deletion, cell growth assay) PMID:37787768
- mrf1 (peptide chain release factor): mrf1delta (deletion, cell growth assay) PMID:37787768
- mrh5: mrh5delta (deletion, cell growth assay) PMID:37787768
- mrpl1: mrpl1delta (deletion, cell growth assay) PMID:37787768
- mrpl50: mrpl50delta (deletion, cell growth assay) PMID:37787768
- mrs2 (magnesium ion transporter Mrs2): mrs2delta (deletion, cell growth assay) PMID:37787768
- mrs3: mrs3delta (deletion, cell growth assay) PMID:37787768
- mrt4: mrt4delta (deletion, cell growth assay) PMID:37787768
- mss116: mss116delta (deletion, cell growth assay) PMID:37787768
- mtf2: mtf2delta (deletion, cell growth assay) PMID:37787768
- mtg1: mtg1delta (deletion, cell growth assay) PMID:34984977; mtg1delta (deletion, cell growth assay) PMID:37787768
- mti2 (translation initiation factor IF-2Mt): mti2delta (deletion, cell growth assay) PMID:37787768
- mtl16: mtl16delta (deletion, cell growth assay) PMID:37787768
- mub1: mub1delta (deletion, cell growth assay) PMID:37787768
- mug113: mug113delta (deletion, cell growth assay) PMID:37787768
- mug161: mug161delta (deletion, cell growth assay) PMID:37787768
- mug165 (protein mug165): mug165delta (deletion, cell growth assay) PMID:37787768
- mus7: mus7delta (deletion, cell growth assay) PMID:37787768
- myo1: myo1delta (deletion, cell growth assay) PMID:37787768; myo1delta (deletion, cell growth assay) PMID:11260263; myo1delta (deletion, cell growth assay) PMID:16087707; 2 more
- myo52: myo52delta (deletion, cell growth assay) PMID:37787768
- myp2: myp2delta (deletion, cell growth assay) PMID:37787768; myp2delta (deletion, cell growth assay) PMID:16772338; myp2delta (deletion, cell growth assay) PMID:30928696; 4 more
- naa20: naa20delta (deletion, cell growth assay) PMID:37787768
- naa30: naa30delta (deletion, cell growth assay) PMID:37787768
- naa35: naa35delta (deletion, cell growth assay) PMID:37787768
- naa38: naa38delta (deletion, cell growth assay) PMID:37787768
- nam3: nam3+ (wild_type, Overexpression, cell growth assay) PMID:34984977
- nat2: nat2delta (deletion, cell growth assay) PMID:37787768
- nbs1 (Mre11 complex BRCT domain subunit Nbs1): nbs1delta (deletion, cell growth assay) PMID:37787768
- nce103: nce103delta (deletion, cell growth assay) PMID:37787768
- ncs1: ncs1delta (deletion, cell growth assay) PMID:37787768
- ndi1: ndi1delta (deletion, cell growth assay) PMID:37787768
- nep2 (NEDD8 protease Nep2): nep2delta (deletion, cell growth assay) PMID:37787768
- new20: new20delta (deletion, cell growth assay) PMID:37787768
- new25: new25delta (deletion, cell growth assay) PMID:37787768
- ngg1: ngg1delta (deletion, cell growth assay) PMID:37787768; ngg1delta (deletion, cell growth assay) PMID:21642955
- nop16: nop16delta (deletion, cell growth assay) PMID:37787768
- nop52: nop52delta (deletion, cell growth assay) PMID:37787768
- not11: not11delta (deletion, cell growth assay) PMID:37787768
- npp106: npp106delta (deletion, cell growth assay) PMID:37787768
- npr2: npr2delta (deletion, cell growth assay) PMID:37787768
- ntp1: ntp1delta (deletion, cell growth assay) PMID:37787768
- nus1: nus1delta (deletion, cell growth assay) PMID:37787768
- nxt3 (ubiquitin protease cofactor Nxt3): nxt3delta (deletion, cell growth assay) PMID:37787768
- oca8: oca8delta (deletion, cell growth assay) PMID:37787768
- oct1: oct1delta (deletion, cell growth assay) PMID:37787768
- oga1: oga1delta (deletion, cell viability assay) PMID:34984977; oga1delta (deletion, cell growth assay) PMID:37787768
- ogm1: ogm1delta (deletion, cell growth assay) PMID:37787768
- ogm4: ogm4delta (deletion, cell growth assay) PMID:37787768
- omh5: omh5delta (deletion, cell growth assay) PMID:37787768
- omh6: omh6delta (deletion, cell growth assay) PMID:37787768; omh6delta (deletion, cell growth assay) PMID:27168121
- osh41: osh41delta (deletion, cell growth assay) PMID:37787768
- osh42: osh42delta (deletion, cell growth assay) PMID:37787768
- otg3: otg3delta (deletion, cell growth assay) PMID:37787768
- pab1: pab1-4 (unknown, Not assayed or wild type, Substance quantification) PMID:24634168
- pabp: pabpdelta (deletion, cell growth assay) PMID:37787768
- pan1: pan1delta (deletion, cell growth assay) PMID:37787768
- pan2: pan2delta (deletion, cell growth assay) PMID:37787768
- pan3: pan3delta (deletion, cell growth assay) PMID:37787768
- pcc1: pcc1delta (deletion, cell growth assay) PMID:37787768
- pck1: pck1delta (deletion, cell growth assay) PMID:15821139
- pck2: pck2delta (deletion, cell growth assay) PMID:15821139; pck2delta (deletion, cell growth assay) PMID:37787768
- pcs60: pcs60delta (deletion, cell growth assay) PMID:37787768
- pdc2: pdc2delta (deletion, cell growth assay) PMID:37787768
- pdi5: pdi5delta (deletion, cell growth assay) PMID:37787768
- pdk1: pdk1delta (deletion, cell growth assay) PMID:37787768
- pdr16: pdr16delta (deletion, cell growth assay) PMID:37787768
- pdt1: pdt1delta (deletion, cell growth assay) PMID:37787768
- pdx1: pdx1delta (deletion, cell growth assay) PMID:37787768
- pef1: pef1delta (deletion, cell growth assay) PMID:15821139; pef1delta (deletion, cell growth assay) PMID:37787768
- pek1: pek1delta (deletion, cell viability assay) PMID:34984977; pek1delta (deletion, cell growth assay) PMID:37787768
- pep3: pep3delta (deletion, cell growth assay) PMID:37787768
- pep7: pep7delta (deletion, cell growth assay) PMID:37787768
- pet117: pet117delta (deletion, cell growth assay) PMID:37787768
- pet127: pet127delta (deletion, cell growth assay) PMID:37787768
- pet2: pet2delta (deletion, cell growth assay) PMID:37787768
- pfd3: pfd3delta (deletion, cell growth assay) PMID:37787768
- pfd4: pfd4delta (deletion, cell growth assay) PMID:37787768
- pfd5: pfd5delta (deletion, cell growth assay) PMID:37787768
- pfd6 (prefoldin subunit 6): pfd6delta (deletion, cell growth assay) PMID:37787768
- pfl8: pfl8delta (deletion, cell growth assay) PMID:37787768
- pgl1: pgl1delta (deletion, cell growth assay) PMID:37787768
- pha2 (prephenate dehydratase Pha2): pha2delta (deletion, cell growth assay) PMID:37787768
- pho2: pho2delta (deletion, cell growth assay) PMID:37787768
- php5: php5delta (deletion, cell viability assay) PMID:34984977; php5delta (deletion, cell growth assay) PMID:37787768
- pht1: pht1delta (deletion, cell viability assay) PMID:34984977; pht1delta (deletion, cell growth assay) PMID:37787768
- pik3: pik3delta (deletion, cell growth assay) PMID:37787768; pik3delta (deletion, cell growth assay) PMID:15189449
- pit1: pit1delta (deletion, cell growth assay) PMID:15821139
- pka1: pka1delta (deletion, cell growth assay) PMID:15821139; pka1delta (deletion, cell growth assay) PMID:37787768; pka1delta (deletion, cell growth assay) PMID:36112198; 7 more
- pku80 (Ku domain protein Pku80): pku80delta (deletion, cell growth assay) PMID:37787768
- plb1: plb1delta (deletion, cell growth assay) PMID:34984977; plb1delta (deletion, cell growth assay) PMID:37787768; plb1delta (deletion, cell growth assay) PMID:36112198; 2 more
- pld1: pld1delta (deletion, cell growth assay) PMID:37787768
- plr1: plr1delta (deletion, cell growth assay) PMID:37787768
- pma2: pma2delta (deletion, cell growth assay) PMID:37787768
- pmc1: pmc1delta (deletion, cell growth assay) PMID:37787768
- pmd1: pmd1delta (deletion, cell growth assay) PMID:37787768
- pmk1: pmk1delta (deletion, cell growth assay) PMID:15821139; pmk1delta (deletion, cell growth assay) PMID:37787768; pmk1delta (deletion, cell growth assay) PMID:19037094
- pmp1 (dual-specificity MAP kinase phosphatase Pmp1): pmp1delta (deletion, cell growth assay) PMID:37787768
- pmp3 (plasma membrane proteolipid Pmp3): pmp3delta (deletion, cell growth assay) PMID:37787768
- pmr1: pmr1delta (deletion, cell growth assay) PMID:37787768; pmr1delta (deletion, cell growth assay) PMID:34349749
- pmt3: pmt3delta (deletion, cell growth assay) PMID:37787768
- pnk1: pnk1delta (deletion, cell growth assay) PMID:37787768
- pof12: pof12delta (deletion, cell growth assay) PMID:37787768
- pof3: pof3delta (deletion, cell growth assay) PMID:37787768
- pom1 (DYRK family cell polarity protein kinase Pom1): pom1delta (deletion, cell growth assay) PMID:15821139; pom1delta (deletion, cell growth assay) PMID:37787768
- pop2: pop2delta (deletion, cell growth assay) PMID:37787768
- pos5: pos5delta (deletion, cell growth assay) PMID:37787768
- ppa2: ppa2delta (deletion, cell growth assay) PMID:37787768
- ppb1: ppb1delta (deletion, cell growth assay) PMID:41203586
- ppi1 (cyclophilin family peptidyl-prolyl cis-trans isomerase Cyp2): ppi1delta (deletion, cell viability assay) PMID:34984977
- ppk18: ppk18delta (deletion, cell growth assay) PMID:15821139
- ppk25: ppk25delta (deletion, cell growth assay) PMID:15821139
- ppk26: pan302delta (deletion, cell growth assay) PMID:37787768
- ppk3 (protein kinase domain and HEAT repeat protein Ppk3): ppk3delta (deletion, cell growth assay) PMID:15821139
- ppk32: ppk32delta (deletion, cell growth assay) PMID:15821139
- ppk38: ppk38delta (deletion, cell growth assay) PMID:37787768
- ppr1: ppr1delta (deletion, cell growth assay) PMID:37787768
- ppr10: ppr10delta (deletion, cell growth assay) PMID:37787768; ppr10delta (deletion, cell growth assay) PMID:29878109
- ppr3: ppr3delta (deletion, cell growth assay) PMID:37787768; ppr3delta (deletion, cell growth assay) PMID:29878109
- ppr4: ppr4delta (deletion, cell growth assay) PMID:29878109
- ppr6: ppr6delta (deletion, cell growth assay) PMID:29878109
- ppr7: ppr7delta (deletion, cell growth assay) PMID:37787768
- ppr8: ppr8delta (deletion, cell growth assay) PMID:37787768
- pps1: pps1delta (deletion, cell growth assay) PMID:38598031
- pqr1: pqr1delta (deletion, cell growth assay) PMID:37787768
- pre6: pre6delta (deletion, cell growth assay) PMID:37787768
- pre9: pre9delta (deletion, cell growth assay) PMID:37787768
- prf1: prf1delta (deletion, cell growth assay) PMID:37787768
- prl26 (ncRNA): prl26+ (wild_type, Overexpression, cell growth assay) PMID:34984977
- prl9: prl9delta (deletion, cell viability assay) PMID:34984977
- pro1: pro1delta (deletion, cell growth assay) PMID:37787768
- pro2: pro2delta (deletion, cell growth assay) PMID:37787768
- prz1: prz1delta (deletion, cell growth assay) PMID:37787768
- pso2: pso2delta (deletion, cell growth assay) PMID:37787768
- psr1: psr1delta (deletion, cell growth assay) PMID:37787768
- ptc1: ptc1delta (deletion, cell growth assay) PMID:37787768
- ptc2: ptc2delta (deletion, cell growth assay) PMID:37787768
- ptc3: ptc3delta (deletion, cell growth assay) PMID:37787768
- ptc4: ptc4delta (deletion, cell growth assay) PMID:37787768
- puf2: puf2delta (deletion, cell growth assay) PMID:37787768
- puf4: puf4delta (deletion, cell growth assay) PMID:37787768
- pus7 (pseudouridine synthase): pus7delta (deletion, cell growth assay) PMID:37787768
- put2: put2delta (deletion, cell growth assay) PMID:37787768
- pxa1: pxa1delta (deletion, cell growth assay) PMID:37787768
- pxl1: pxl1delta (deletion, cell growth assay) PMID:37787768
- pyp1: pyp1delta (deletion, cell growth assay) PMID:34984977; pyp1delta (deletion, cell growth assay) PMID:37787768
- pzh1: pzh1delta (deletion, cell growth assay) PMID:37787768; pzh1delta (deletion, cell growth assay) PMID:11169754; pzh1delta (deletion, cell growth assay) PMID:22343349; 2 more
- qcr8: qcr8delta (deletion, cell growth assay) PMID:37787768
- qcr9: qcr9delta (deletion, cell growth assay) PMID:37787768
- rad24: rad24-E185K (amino_acid_mutation, Not assayed or wild type, cell growth assay) PMID:37788281; rad24delta (deletion, cell growth assay) PMID:37787768
- rad26: rad26delta (deletion, cell growth assay) PMID:37787768
- rad31: rad31delta (deletion, cell growth assay) PMID:37787768
- rad51: rad51delta (deletion, cell growth assay) PMID:37787768
- rad52: rad52delta (deletion, cell growth assay) PMID:37787768
- rad55: rad55delta (deletion, cell growth assay) PMID:37787768
- rad57: rad57delta (deletion, cell growth assay) PMID:37787768
- raf1: raf1delta (deletion, cell growth assay) PMID:37787768
- rav1 (RAVE complex subunit Rav1): rav1delta (deletion, cell growth assay) PMID:37787768
- rav2: rav2delta (deletion, cell growth assay) PMID:37787768
- rcf2: rcf2delta (deletion, cell growth assay) PMID:37787768
- rcn1 (calcipressin): rcn1delta (deletion, cell growth assay) PMID:37787768
- rdp1: rdp1delta (deletion, cell growth assay) PMID:37787768
- reb1: reb1delta (deletion, cell growth assay) PMID:34984977; reb1delta (deletion, cell viability assay) PMID:34984977
- rep2: rep2delta (deletion, cell growth assay) PMID:37787768
- res2: res2delta (deletion, cell growth assay) PMID:37787768
- rex1: rex1delta (deletion, cell growth assay) PMID:37787768
- rga2: rga2delta (deletion, cell growth assay) PMID:37787768
- rga6: rga6delta (deletion, cell growth assay) PMID:37787768
- rga8: rga8delta (deletion, cell growth assay) PMID:37787768
- rgp1: rgp1delta (deletion, cell growth assay) PMID:37787768
- rho2: rho2delta (deletion, cell growth assay) PMID:34984977; rho2delta (deletion, cell growth assay) PMID:37787768
- rho4: rho4delta (deletion, cell growth assay) PMID:37787768
- rhp14: rhp14delta (deletion, cell growth assay) PMID:37787768
- rhp23 (UV excision repair protein rhp23): rhp23delta (deletion, cell growth assay) PMID:37787768
- rhp7: rhp7delta (deletion, cell growth assay) PMID:37787768
- ric1: ric1delta (deletion, cell growth assay) PMID:37787768
- rik1: rik1delta (deletion, cell growth assay) PMID:37787768
- rlc1: rlc1delta (deletion, cell growth assay) PMID:37787768; rlc1-SA (amino_acid_mutation, Not assayed or wild type, cell growth assay) PMID:19570908
- rnc1: rnc1delta (deletion, cell growth assay) PMID:37787768
- rog1: rog1delta (deletion, cell growth assay) PMID:37787768
- rpa12: rpa12delta (deletion, cell growth assay) PMID:37787768
- rpa34: rpa34delta (deletion, cell growth assay) PMID:37787768
- rpl1001: rpl1001delta (deletion, cell growth assay) PMID:37787768
- rpl1101: rpl1101delta (deletion, cell growth assay) PMID:37787768
- rpl1102: rpl1102delta (deletion, cell growth assay) PMID:37787768
- rpl1201: rpl1201delta (deletion, cell growth assay) PMID:37787768
- rpl2001: rpl2001delta (deletion, cell growth assay) PMID:37787768
- rpl2102: rpl2102delta (deletion, cell growth assay) PMID:37787768
- rpl2401: rpl2401delta (deletion, cell growth assay) PMID:37787768
- rpl2402: rpl2402delta (deletion, cell growth assay) PMID:37787768
- rpl2802: rpl2802delta (deletion, cell growth assay) PMID:37787768
- rpl3202: rpl3202delta (deletion, cell growth assay) PMID:37787768
- rpl3601: rpl3601delta (deletion, cell growth assay) PMID:37787768
- rpl3602: rpl3602delta (deletion, cell growth assay) PMID:37787768
- rpl3702 (60S ribosomal protein eL37): rpl3702delta (deletion, cell growth assay) PMID:37787768
- rpl3801 (60S ribosomal protein eL38): rpl3801delta (deletion, cell growth assay) PMID:37787768
- rpl39: rpl39delta (deletion, cell growth assay) PMID:37787768
- rpl4301: rpl4301delta (deletion, cell growth assay) PMID:37787768
- rpl6: rpl6delta (deletion, cell growth assay) PMID:37787768
- rpl702: rpl702delta (deletion, cell growth assay) PMID:37787768
- rpl901: rpl901delta (deletion, cell growth assay) PMID:37787768
- rpm2: rpm2delta (deletion, cell growth assay) PMID:37787768
- rpp101: rpp101delta (deletion, cell growth assay) PMID:37787768
- rpp102 (ribosomal protein P1): rpp102delta (deletion, cell growth assay) PMID:37787768
- rpp103: rpp103delta (deletion, cell growth assay) PMID:37787768
- rpp201 (ribosomal protein P2): rpp201delta (deletion, cell growth assay) PMID:37787768
- rpp202: rpp202delta (deletion, cell growth assay) PMID:37787768
- rps001: rps001delta (deletion, cell growth assay) PMID:37787768
- rps1002: rps1002delta (deletion, cell growth assay) PMID:37787768
- rps1101: rps1101delta (deletion, cell growth assay) PMID:37787768
- rps1201: rps1201delta (deletion, cell growth assay) PMID:37787768
- rps1402 (40S ribosomal protein uS11): rps1402delta (deletion, cell growth assay) PMID:37787768
- rps1501: rps1501delta (deletion, cell growth assay) PMID:37787768
- rps1502: rps1502delta (deletion, cell viability assay) PMID:34984977
- rps1602: rps1602delta (deletion, cell growth assay) PMID:37787768
- rps1702: rps1702delta (deletion, cell growth assay) PMID:37787768
- rps2201: rps2201delta (deletion, cell growth assay) PMID:37787768
- rps23: rps23delta (deletion, cell growth assay) PMID:37787768
- rps2801: rps2801delta (deletion, cell growth assay) PMID:37787768
- rps2802: rps2802delta (deletion, cell growth assay) PMID:37787768
- rps3002: rps3002delta (deletion, cell growth assay) PMID:37787768
- rps602: rps602delta (deletion, cell growth assay) PMID:37787768
- rps801: rps801delta (deletion, cell growth assay) PMID:37787768
- rqh1 (RecQ type DNA helicase Rqh1): rqh1delta (deletion, cell growth assay) PMID:37787768
- rqt2: rqt2delta (deletion, cell growth assay) PMID:37787768
- rrf1: rrf1delta (deletion, cell growth assay) PMID:34984977
- rrp17: rrp17delta (deletion, cell growth assay) PMID:37787768
- rsa1: rsa1delta (deletion, cell growth assay) PMID:37787768
- rsa3: rsa3delta (deletion, cell growth assay) PMID:37787768
- rsc1 (RSC complex bromodomain subunit Rsc1): rsc1delta (deletion, cell growth assay) PMID:37787768
- rst2 (DNA-binding transcription factor, glucose starvation sensing, Rst2): rst2+ (wild_type, Overexpression, cell growth assay) PMID:29316864
- rsv1: rsv1delta (deletion, cell growth assay) PMID:37787768
- rsv2: rsv2delta (deletion, cell growth assay) PMID:37787768
- rtr1: rtr1delta (deletion, cell growth assay) PMID:37787768
- rud3: rud3delta (deletion, cell growth assay) PMID:37787768
- rxt2: rxt2delta (deletion, cell growth assay) PMID:37787768
- ryh1 (Rab family GTPase Ryh1): ryh1delta (deletion, cell growth assay) PMID:37787768
- saf5: saf5delta (deletion, cell growth assay) PMID:37787768
- sap14: sap14delta (deletion, cell growth assay) PMID:37787768
- scd2: scd2delta (deletion, cell growth assay) PMID:37787768
- sce3: sce3delta (deletion, cell viability assay) PMID:34984977
